Organism: Xenopus tropicalis
Source: Gene Ontology annotations
Aspect: biological process
Evidence codes: IBA biological aspect of ancestor

Genes annotated directly (2):
- sgpp1 (sphingosine-1-phosphate phosphatase 1): involved in, IBA
- sgpp2 (sphingosine-1-phosphate phosphatase 2): involved in, IBA

Further genes annotated to more specific terms (10):
- acer1 (alkaline ceramidase 1)
- sptlc1 (serine palmitoyltransferase, long chain base subunit 1)
- acer2 (alkaline ceramidase 2)
- asah2 (N-acylsphingosine amidohydrolase (non-lysosomal ceramidase) 2)
- sptlc3 (serine palmitoyltransferase, long chain base subunit 3)
- sptlc2 (serine palmitoyltransferase, long chain base subunit 2)
- acer3 (alkaline ceramidase 3)
- agk (acylglycerol kinase)
- sphk2
- sphk1

GO term: sphingosine metabolic process
The chemical reactions and pathways involving sphingosine (sphing-4-enine), trans-D-erytho-2-amino-octadec-4-ene-1,3-diol, a long chain amino diol sphingoid base that occurs in most sphingolipids in animal tissues.
Identifier: GO:0006670
Synonyms: (4E)-sphing-4-enine metabolic process; (4E)-sphing-4-enine metabolism; sphing-4-enine metabolic process; sphing-4-enine metabolism; sphingosine metabolism
Parent terms: is a diol metabolic process; is a sphingoid metabolic process
Child terms with annotated genes: sphingosine biosynthetic process (10)
